ATP synthesis coupled proton transport (GO:0015986)
Drosophila melanogaster, FlyEnrichr library GO Biological Process 2018

Set type: genes annotated to a Gene Ontology biological process

Genes (18):
- ATPsynB (ATP synthase, subunit B)
- ATPsynbeta (ATP synthase, beta subunit)
- ATPsynbetaL (ATP synthase, beta subunit-like)
- ATPsynC (ATP synthase, subunit C)
- ATPsynD (ATP synthase, subunit D)
- ATPsyndelta (ATP synthase, delta subunit)
- ATPsynE (ATP synthase, subunit E)
- ATPsynepsilonL (ATP synthase, epsilon subunit-like)
- ATPsynG (ATP synthase, subunit G)
- ATPsyngamma (ATP synthase, gamma subunit)
- ATPsynGL (ATP synthase, subunit G-like)
- ATPsynO (ATP synthase, oligomycin sensitivity conferring protein)
- blw (bellwether)
- COX5B (Cytochrome c oxidase subunit 5B)
- COX5BL (Cytochrome c oxidase subunit 5B-like)
- Cyt-c1 (Cytochrome c1)
- Cyt-c1L (Cytochrome c1-like)
- sun (stunted)
